Organism: Homo sapiens
Source: Harmonizome dataset GO Biological Process Annotations 2025
Set type: biological process
Association: gene-biological process associations from curated gene annotations
Measurement: association by literature curation

Genes (87):
IRF1, DDX39A, APPL1, TASL, EREG, ADAM8, KAT5, BIRC3, LONP1, DHX9, TREX1, IFI16, LYAR, FPR2, CD300E, FCGR2B, LRP8, GBP5, TRIM56, AURKB, POLR3F, ATG5, PLSCR1, NLRP4, PTPN1,
POLR3C, DTX4, FGR, REXO2, IFI35, CDC37, SH2D1B, CASP8, ATG12, ZDHHC18, CEP63, NFE2L2, PTPN11, AKIRIN2, FADD, S100A9, FMNL1-AS1, PTPN6, SAMHD1, HLA-E, PARP1, XIAP, IFNK, CD1D, SLC15A4,
TNFAIP3, CD300C, USP38, TIRAP, TKFC, NLRC3, PTPN22, POLR3G, ACOD1, PARP9, TRAFD1, TRIM21, BANF1, N4BP1, IRAK3, APPL2, TREM2, POLR3B, BIRC2, CACTIN, RNF135, MUL1, POLR3D, DHX58, YWHAZ,
CCL5, TLR8, CFH, IFNB1, ZDHHC4, CPT1A, ERAP1, RNF185, CD300A, RIOK3, TYRO3, NMI

Gene set: regulation of innate immune response
Any process that modulates the frequency, rate or extent of the innate immune response, the organism's first line of defense against infection. (Gene Ontology, GO_0045088)
Link: http://amigo.geneontology.org/amigo/term/GO:0045088
